Organism: Homo sapiens
Source: Human Phenotype Ontology gene annotations

Genes with this phenotype in their diseases (3):
- CACNA1A (calcium voltage-gated channel subunit alpha1 A): Spinocerebellar ataxia type 6 (ORPHA:98758, very frequent)
- RGS9 (regulator of G protein signaling 9): prolonged electroretinal response suppression 1 (OMIM:608415, 5/5)
- RGS9BP (regulator of G protein signaling 9 binding protein): prolonged electroretinal response suppression 2 (OMIM:620344, 5/5)

Phenotype: Bradyopsia
Difficulty in seeing moving objects.
Identifier: HP:0030511
Synonyms: Difficulty seeing moving objects
Parent terms: is a Abnormality of vision
